Relations of Homo sapiens BHLHE22 in curated interaction databases, through Pathway Commons

BHLHE22 interacts with CCL18 (IntAct) [PMID 33179750]; IFNA16 (IntAct) [PMID 33179750]; IFNA21 (IntAct) [PMID 33179750]; IL2 (IntAct) [PMID 33179750]; IL37 (IntAct) [PMID 33179750]; OTUD3 (BioGRID) [PMID 35675826]; PRKN (BioGRID) [PMID 35256949]; RAD23A (BioGRID) [PMID 19292762].